microRNA set: glutamate binding (GO:0016595)
Species: Homo sapiens
Database: miEAA, GO Annotations indirect mature

microRNAs (66):
- hsa-miR-30a-5p
- hsa-miR-1304-3p
- hsa-miR-1199-5p
- hsa-miR-495-5p
- hsa-miR-6817-3p
- hsa-miR-5581-5p
- hsa-miR-5196-3p
- hsa-miR-1265
- hsa-miR-1277-5p
- hsa-miR-3614-3p
- hsa-miR-501-5p
- hsa-miR-30c-5p
- hsa-miR-3691-3p
- hsa-miR-6858-3p
- hsa-miR-4762-3p
- hsa-miR-4769-3p
- hsa-miR-6751-3p
- hsa-miR-223-5p
- hsa-miR-30b-5p
- hsa-miR-4303
- hsa-miR-126-3p
- hsa-miR-6833-3p
- hsa-miR-519d-5p
- hsa-miR-6887-3p
- hsa-miR-1179
- hsa-miR-6807-5p
- hsa-miR-1470
- hsa-miR-30d-5p
- hsa-miR-3924
- hsa-miR-5699-5p
- hsa-miR-101-3p
- hsa-miR-6749-3p
- hsa-miR-525-5p
- hsa-miR-567
- hsa-miR-30e-5p
- hsa-miR-483-3p
- hsa-miR-3160-5p
- hsa-miR-670-3p
- hsa-miR-4267
- hsa-miR-6873-3p
- hsa-miR-4691-5p
- hsa-miR-4469
- hsa-miR-6849-3p
- hsa-miR-3184-3p
- hsa-miR-6515-3p
- hsa-miR-4257
- hsa-miR-532-3p
- hsa-miR-500a-5p
- hsa-miR-520a-5p
- hsa-miR-155-5p
- hsa-miR-433-5p
- hsa-miR-5011-5p
- hsa-miR-4768-5p
- hsa-miR-6502-3p
- hsa-miR-6795-3p
- hsa-miR-511-3p
- hsa-miR-297
- hsa-miR-6867-5p
- hsa-miR-4766-5p
- hsa-miR-7110-3p
- hsa-miR-6792-3p
- hsa-miR-4297
- hsa-miR-190a-3p
- hsa-miR-3180-5p
- hsa-miR-2116-3p
- hsa-miR-4667-3p
